proteasome core complex, alpha-subunit complex
Rattus norvegicus, Gene Ontology annotations

The proteasome core subcomplex that constitutes the two outer rings of the proteasome core complex. An example of this component is found in Mus musculus.

Identifier: GO:0019773
Parent terms: is a intracellular protein-containing complex; part of proteasome core complex
Aspect: cellular component
Evidence codes: IBA biological aspect of ancestor; IEA electronic annotation; ISO sequence orthology; ISS sequence or structural similarity

Genes annotated directly (4):
- Psma2 (proteasome 20S subunit alpha 2): part of, IEA; ISS; IBA
- Psma3 (proteasome 20S subunit alpha 3): part of, IEA; ISS; IBA
- Psma1 (proteasome 20S subunit alpha 1): part of, IEA; ISS; IBA
- Psma8 (proteasome 20S subunit alpha 8): part of, IEA; IBA

Genes annotated directly: part of, IEA; ISS; IBA; ISO (4):
Psma6 Psma4 Psma5 Psma7
